# ZNF687 (zinc finger protein 687)

Organism: Homo sapiens
Source: ChEA3 tissue library, adipose
Content: genes co-expressed with the factor in samples of this tissue

Co-expressed genes (300):
MAP3K12, RBM14-RBM4, DTYMK, MXD3, ABCC10, HRNR, TPRXL, RCOR2, PLPPR3, TOR1B, PCDHB5, VPS26C, CTD-3006G17.2, SNORC, ANKUB1, VWA5B2, RP11-20I23.1, XXBAC-B562F10.11, OSBPL7, MAFA, RP11-47I22.4, CH17-184J24.1, ANXA2P2, ASPHD2, RP11-480I12.9,
EPHA10, FRG1EP, PIGFP2, IFITM5, RPTOR, HNRNPA1P4, EIF1P3, RP11-420K14.9, PRPF38AP2, OR4K8P, ACTBP8, MYO3A, CTD-3105H18.18, RP11-87C12.2, FTH1P10, ZNF80, LBX2, ZBTB48, ZNF257, RP11-603J24.9, MYCL, OLR1, TEKT3, SPTBN4, TAF5,
SAMD5, OR5BK1P, AHSP, RP4-791C19.1, PDXP, RP11-561B11.2, KRT8P12, CYB5R2, LRRTM2, BLOC1S3, FLT3LG, ZNF99, STIL, ESCO1, QSOX2, KCNMB3, STAP2, RGP1, KIAA1614, RGS12, RITA1, H4C9, PYCARD, ZNF329, PSMD9,
SCNN1A, BRD7P2, PITX2, UBE2Q2P2, LILRA5, PEX39, EIF3FP3, COL4A6, UBE2O, ARMH3, BBS9, PTRH2, PGS1, SBK1, TRPV3, PON3, CDYL, POC5, SEPTIN1, TICAM2, POPDC1, GTPBP1, OGFOD3, RNF121, MMAA,
ZNF335, IFT172, STON2, RPS6KA4, AMT, SUFU, IL17RA, CRKL, ACBD6, PGPEP1, MAU2, TMCC2, DNAJC2, VAC14, WWP2, ZSWIM9, RHEX, ATXN7L3, PDZRN3, MARK2, BRD9, PHF8, JADE2, RUBCNL, SLC52A2,
RPP14, CDC42P6, TTC21A, GNA11, ALKBH5, DISP2, H2BC9, BSDC1, PKD1L1, MGRN1, GGA1, ZDHHC16, MAST3, RNF25, CDH12, WIZ, WDR89, SETD1B, MAP2K7, BCLAF3, CEP250, PHACTR1, RGMA, SLC16A10, ZDHHC5,
SLC10A5, BTBD19, PRAG1, DBP, PTH1R, ZNF101, FLII, RFFL, SLC18A2, AKAP8L, RP11-307A17.2, SCD5, TRIM35, TTPAL, ETNK2, ZNF580, PCDHA4, KRI1, GOT1, HEXD, OGDH, SPPL2B, DNM2, SOX6, NOVA2,
SIRAL1, DFFA, TANGO2, ERCC1, RNF216, INTS1, MOSPD1, MRPL55, AP2A1, PCIF1, AP1B1, FOXP4, FGD6, SLC37A3, NOTCH1, UHRF1, ZNF430, UGGT1, CABIN1, VPS26B, SBF1, PHRF1, CLASRP, AOC4P, ARHGEF18,
DNAJC4, MAN1B1, CTDP1, GOLGA3, MINK1, NEK8, METRNL, PLEKHM1, CLUH, MORC2, ZSWIM8, BRD4, GTF3C1, GBF1, SIK3, SF3B3, H4C2, FAM120C, DNAJC9, FHIP1B, AP3D1, NCAPG2, RBM27, GAK, ORMDL2,
PLAA, PHB2, FPR2, ABCF2, CLEC16A, FHOD1, CMIP, CENPB, TNRC18, SAMD4B, KDM4B, PPP1R37, ZFP62, MED16, CACTIN, CEP170B, COMT, GCN1, CAPN15, DCTN1, HCFC1, ZC3H7B, TBX3, KIRREL1, MED15,
PRRC2A, MRTFA, PI4KA, CBX6, DGCR2, RAI1, CDAN1, DNAJC5, RP11-958N24.1, H2AC6, NELFA, CCP110, PIAS4, RSBN1L, RNF40, USP22, GTF2IP20, BIVM-ERCC5, MCM3AP, GPAA1, SCAP, VPS8, TMEM209, CNST, TIGD5,
HUWE1, DIP2A, DMWD, WDR81, ANKRD36C, SCAMP4, AMOTL1, ZNF248, EXTL3, LRRC41, SCRIB, FAAP100, STRN4, CNIH4, TLN1, OSBPL5, DVL3, RCCD1, ZNF574, FZR1, PLXND1, AARS2, ZNF282, GATAD2A, ALDH18A1
